Spondyloepimetaphyseal Dysplasia, Faden-Alkuraya Type
Homo sapiens, Rat Genome Database disease ontology annotations

Identifier: DOID:9007161
Synonyms: PROGRESSIVE SPONDYLOEPIMETAPHYSEAL DYSPLASIA-SHORT STATURE-SHORT FOURTH METATARSALS-INTELLECTUAL DISABILITY SYNDROME; progressive spondyloepimetaphyseal dysplasia, with short stature, facial dysmorphism, short fourth metatarsals, and mental retardation, with or without craniosynostosis; RSPRY1-RELATED CONDITION; SEMDFA
Parent terms: is a spondyloepimetaphyseal dysplasia; is a intellectual disability; is a Growth Disorders; is a Craniofacial Abnormalities
Evidence codes: IAGP association of genotype and phenotype

Genes annotated directly (1):
- RSPRY1 (ring finger and SPRY domain containing 1): IAGP from ClinVar; IAGP from OMIM; IAGP from ClinVar PMID:25741868
